Organism: Xenopus tropicalis
Source: Alliance of Genome Resources disease annotations
Evidence codes: IEA electronic annotation

Associated genes (8):
- ackr3 (atypical chemokine receptor 3): marker via orthology, IEA based on ACKR3 (Hsa)
- ubr5 (ubiquitin protein ligase E3 component n-recognin 5): marker via orthology, IEA based on UBR5 (Hsa)
- socs1 (suppressor of cytokine signaling 1): marker via orthology, IEA based on SOCS1 (Hsa)
- xrcc1 (X-ray repair complementing defective repair in Chinese hamster cells 1): implicated via orthology, IEA based on XRCC1 (Hsa)
- traf6 (TNF receptor associated factor 6): marker via orthology, IEA based on TRAF6 (Hsa)
- cxcr4 (C-X-C motif chemokine receptor 4): marker via orthology, IEA based on CXCR4 (Hsa)
- kmt2c (lysine methyltransferase 2C): marker via orthology, IEA based on KMT2C (Hsa)
- cttn (cortactin): marker via orthology, IEA based on CTTN (Hsa)

Further genes annotated to more specific terms (22):
- mlh1 (mutL homolog 1)
- erbb2 (erb-b2 receptor tyrosine kinase 2)
- erbb3 (erb-b2 receptor tyrosine kinase 3)
- mmp2 (matrix metallopeptidase 2)
- cat (catalase, gene 1)
- ada.2 (adenosine deaminase, gene 2)
- cat.3 (catalase, gene 3)
- erbb4 (erb-b2 receptor tyrosine kinase 4)
- msh2 (mutS homolog 2)
- cat.2 (catalase, gene 2)
- ada (adenosine deaminase)
- foxl2 (forkhead box L2)
- xdh (xanthine dehydrogenase)
- cdc73 (cell division cycle 73)
- XB22062350 (provisional ortholog of N-acetyltransferase 2)
- ptger2 (prostaglandin E receptor 2)
- plcg1 (phospholipase C gamma 1)
- egfr (epidermal growth factor receptor)
- cdkn1a (cyclin-dependent kinase inhibitor 1A)
- gpx1 (glutathione peroxidase 1)
- rela (RELA proto-oncogene, NF-kB subunit)
- map2k4 (mitogen-activated protein kinase kinase 4)

Disease: laryngeal carcinoma
A larynx cancer that has material basis in epithelial cells.
Identifier: DOID:2600
Synonyms: carcinoma of larynx
Parent terms: is a larynx cancer; is a carcinoma
Child terms with annotated genes: laryngeal squamous cell carcinoma (23)
